Organism: Homo sapiens
Source: Probes & Drugs

Targets (5):
- CA1 (carbonic anhydrase 1): biochemical pActivity 5.26
- CA12 (carbonic anhydrase 12): biochemical pActivity 6.75
- CA2 (carbonic anhydrase 2): biochemical pActivity 7.1
- CA7 (carbonic anhydrase 7): biochemical pActivity 7.06
- CA9 (carbonic anhydrase 9): biochemical pActivity 5.56

Compound: PD218440
